Gene list: Artery - Aorta Female 60-69
Species: Homo sapiens
Database: Enrichr library GTEx Tissues V8 2023
Set type: genes expressed above or below average in a tissue or tissue sample
Resource: https://gtexportal.org/home/

Up-regulated or higher (100):
HAUS7, PCDH7, PROS1, IGFBP2, PRKG1, SUSD5, PXDC1, NAV1, ITGA11, ADAMTSL3, NAV2, LTBP2, CPXM2, CRISPLD1, SUGCT, THBS2, KCNK17, KALRN, WWP2, CDH13, OGN, VCAN, CMKLR1, C1QTNF8, SOST,
LIMS4, C1QTNF2, FOXC2, NXPH3, MFGE8, TPH1, AEBP1, LTBP1, ITGA10, HAPLN3, EFEMP1, LDOC1, MEGF6, NPR1, COL8A2, BGN, OMD, GABRR1, CA5B, ANTXR1, GDF7, NOX4, FMOD, TNFRSF11B, COL14A1,
MYH9, ST6GAL2, STK38L, STAC, HAPLN1, GAS6, ITGBL1, PCDH10, SMAD7, ASPN, FRZB, ITGB5, FBLIM1, SCARA3, PDGFA, ELN, PRDM6, PID1, FGL2, KCNA5, SOD3, CHSY3, COL21A1, ANO1, FBLN5,
LGR6, SULF1, FMO2, MGP, PRELP, COL8A1, TBXA2R, PLD5, ZNF385D, ITGA8, FAM180A, PKD2, KCNK15, MYO1D, IGFBP7, CYTL1, EXT1, MRAP2, HMCN1, SMOC2, LTBP3, MYH10, ADRA1B, PLS3, PDGFD
